Cell type: St, Testicle
Species: Homo sapiens
Database: singleCellBase
Papers: The Neonatal and Adult Human Testis Defined at the Single-Cell Level
Tissue: Testicle

Markers, PMID 30726734 (1):
- PRM1 (protamine 1)
